microRNA set: hematopoietic stem cell homeostasis
Species: Homo sapiens
Database: miEAA, miRPathDB GO Biological process mature

microRNAs (1):
hsa-miR-484
